Pathway: Carprofen Action Pathway
Species: Mus musculus
Database: SMPDB, Enrichment Map gene sets
Identifier: SMP0000694
Note: members projected from human orthologs

Genes (28):
- Ptgs1 (prostaglandin-endoperoxide synthase 1)
- Alox5 (arachidonate 5-lipoxygenase)
- Lta4h (leukotriene A4 hydrolase)
- Cyp4f18 (cytochrome P450, family 4, subfamily f, polypeptide 18)
- Gpx1 (glutathione peroxidase 1)
- Prxl2b (peroxiredoxin like 2B)
- Alox12b (arachidonate 12-lipoxygenase, 12R type)
- Ggt1 (gamma-glutamyltransferase 1)
- Akr1c18 (aldo-keto reductase family 1, member C18)
- Alox15 (arachidonate 15-lipoxygenase)
- Cyp2j6 (cytochrome P450, family 2, subfamily j, polypeptide 6)
- Cyp2c65 (cytochrome P450, family 2, subfamily c, polypeptide 65)
- Cyp2b10 (cytochrome P450, family 2, subfamily b, polypeptide 10)
- Cbr1 (carbonyl reductase 1)
- Alox8 (arachidonate 8-lipoxygenase)
- Cyp4f17 (cytochrome P450, family 4, subfamily f, polypeptide 17)
- Ephx2 (epoxide hydrolase 2, cytoplasmic)
- Cyp4f15 (cytochrome P450, family 4, subfamily f, polypeptide 15)
- Ltc4s (leukotriene C4 synthase)
- Cyp4a32 (cytochrome P450, family 4, subfamily a, polypeptide 32)
- Ptgis (prostaglandin I2 (prostacyclin) synthase)
- Cyp2e1 (cytochrome P450, family 2, subfamily e, polypeptide 1)
- Alox12 (arachidonate 12-lipoxygenase)
- Ptgds (prostaglandin D2 synthase (brain))
- Ptges (prostaglandin E synthase)
- Ptgs2 (prostaglandin-endoperoxide synthase 2)
- Tbxas1 (thromboxane A synthase 1, platelet)
- Cyp2u1 (cytochrome P450, family 2, subfamily u, polypeptide 1)
